Big calvaria
Homo sapiens, Enrichr library DisGeNET

Set type: genes associated with a disease
Resource: https://www.disgenet.org

Genes (212):
ABCC9, ADK, AKT1, AKT3, AMER1, ANKH, ANTXR2, AP1S2, APC2, ARSB, ASPA, ASXL2, B3GALNT2, B3GALT6, B3GLCT, B4GALT1, B4GALT7, B4GAT1, BMP2, BRAF, BRWD3, C12orf57, CCDC22, CCND2, CDCA7,
CHD4, CLCN7, COL2A1, COL4A1, CRPPA, CUL4B, D2HGDH, DAG1, DIS3L2, DNMT3A, DNMT3B, DPYD, DVL1, DVL3, DYNC2H1, DYNC2I1, DYNC2I2, EED, EIF2B1, EIF2B2, EIF2B3, EIF2B4, EIF2B5, EML1, ETFA,
ETFB, ETFDH, EXT2, EZH2, FAM111A, FBN1, FGFR1, FGFR2, FGFR3, FKRP, FKTN, FLI1, FMR1, FOXP1, FZD2, GCDH, GJA1, GLI3, GNAI3, GNAQ, GPC3, GPC4, GUSB, H1-4, HDAC6,
HELLS, HEPACAM, HERC1, HEXB, HRAS, HSD17B4, HUWE1, IDS, IDUA, IFT80, IGBP1, INPP5E, INPPL1, KCNJ1, KCNJ8, KDM5C, KIF22, KIF7, KLLN, KPTN, KRAS, L1CAM, L2HGDH, LAMB1, LARGE1,
LBR, LRP2, LRP4, LRP5, MAN2B1, MAP2K1, MAP2K2, MECP2, MED12, MGAT2, MITF, MLC1, MOCS1, MOCS2, MPDZ, MSX2, MTM1, MTOR, MYMK, NF1, NFIA, NFIX, NKX3-2, NLRC4, NLRP3,
NOTCH2, NSD1, NXN, OFD1, OPHN1, PDSS1, PEX1, PEX10, PEX11B, PEX12, PEX13, PEX14, PEX16, PEX19, PEX2, PEX26, PEX3, PEX5, PEX6, PIGA, PIGN, PIGT, PIK3CA, PIK3R2, PITX1,
PLG, POC1A, POMGNT1, POMGNT2, POMK, POMT1, POMT2, PPP2R5D, PTCH1, PTCH2, PTDSS1, PTEN, RAB39B, RNF125, RNF135, ROR2, RXYLT1, SDHB, SDHC, SDHD, SEC23A, SEC23B, SEC24D, SETD2, SH2B1,
SHANK3, SHOC2, SHPK, SIM1, SLC26A2, SLC29A3, SLC35D1, SMARCB1, SNX10, SOS1, SOST, SOX9, SPRED1, SUFU, SUMF1, SUZ12, SYN1, TBX15, TCIRG1, TMCO1, TMEM216, TNFRSF11A, TNFRSF11B, TNFSF11, TRIM37,
TRIP11, UBE2A, UPF3B, WASHC5, WDR35, WNT5A, YME1L1, ZBTB20, ZBTB24, ZBTB42, ZDHHC9, ZNF469
